Organism: Homo sapiens
Source: miEAA, miRPathDB GO Biological process mature

microRNAs (3):
hsa-miR-1-3p, hsa-miR-199b-5p, hsa-miR-214-3p

microRNA set: cardiac neural crest cell development involved in outflow tract morphogenesis
